Set: Thalidomide
Species: Homo sapiens
Database: Harmonizome dataset DrugBank Drug Targets
Link: http://www.drugbank.ca/drugs/DB01041
Set type: drug
Association: protein-drug associations by manual literature curation
Measurement: association by literature curation

Genes (11):
CRBN, CYP1A1, CYP2E1, CYP3A5, FGFR2, NFKB1, ORM1, ORM2, PTGS1, PTGS2, TNF
